Organism: Homo sapiens
Source: miEAA, GO Annotations indirect mature

microRNAs (305):
hsa-miR-1-3p, hsa-miR-103a-3p, hsa-miR-106a-5p, hsa-miR-106b-5p, hsa-miR-107, hsa-miR-10a-5p, hsa-miR-10b-5p, hsa-miR-1184, hsa-miR-1206, hsa-miR-1238-3p, hsa-miR-124-3p, hsa-miR-1247-3p, hsa-miR-125a-3p, hsa-miR-125b-5p, hsa-miR-1261, hsa-miR-1262, hsa-miR-1269a, hsa-miR-1269b, hsa-miR-1281, hsa-miR-1287-5p, hsa-miR-1289, hsa-miR-1294, hsa-miR-1303, hsa-miR-1304-3p, hsa-miR-1306-5p,
hsa-miR-1343-3p, hsa-miR-135b-3p, hsa-miR-143-5p, hsa-miR-145-3p, hsa-miR-148a-5p, hsa-miR-148b-3p, hsa-miR-155-5p, hsa-miR-15a-5p, hsa-miR-16-5p, hsa-miR-17-5p, hsa-miR-183-5p, hsa-miR-186-5p, hsa-miR-18a-3p, hsa-miR-1911-3p, hsa-miR-1913, hsa-miR-192-5p, hsa-miR-193b-3p, hsa-miR-193b-5p, hsa-miR-194-5p, hsa-miR-197-3p, hsa-miR-199a-5p, hsa-miR-203a-3p, hsa-miR-206, hsa-miR-208a-5p, hsa-miR-208b-5p,
hsa-miR-20a-5p, hsa-miR-20b-5p, hsa-miR-21-5p, hsa-miR-218-5p, hsa-miR-224-3p, hsa-miR-2278, hsa-miR-23a-5p, hsa-miR-23b-5p, hsa-miR-24-3p, hsa-miR-2467-5p, hsa-miR-26b-5p, hsa-miR-302a-3p, hsa-miR-302b-3p, hsa-miR-302c-3p, hsa-miR-302d-3p, hsa-miR-302e, hsa-miR-3064-5p, hsa-miR-3065-3p, hsa-miR-30a-5p, hsa-miR-30b-5p, hsa-miR-3116, hsa-miR-3121-5p, hsa-miR-3133, hsa-miR-3135b, hsa-miR-3140-3p,
hsa-miR-3150b-3p, hsa-miR-3153, hsa-miR-3187-3p, hsa-miR-3188, hsa-miR-3190-3p, hsa-miR-3190-5p, hsa-miR-3194-3p, hsa-miR-3198, hsa-miR-3201, hsa-miR-320e, hsa-miR-324-3p, hsa-miR-335-5p, hsa-miR-338-5p, hsa-miR-346, hsa-miR-34a-5p, hsa-miR-34b-5p, hsa-miR-34c-5p, hsa-miR-3609, hsa-miR-3620-3p, hsa-miR-3652, hsa-miR-3663-5p, hsa-miR-3664-3p, hsa-miR-3674, hsa-miR-369-3p, hsa-miR-3714,
hsa-miR-372-3p, hsa-miR-373-3p, hsa-miR-374a-5p, hsa-miR-374b-5p, hsa-miR-378g, hsa-miR-3910, hsa-miR-3934-5p, hsa-miR-3973, hsa-miR-3975, hsa-miR-411-5p, hsa-miR-4264, hsa-miR-4265, hsa-miR-4277, hsa-miR-4284, hsa-miR-4289, hsa-miR-4294, hsa-miR-4296, hsa-miR-4302, hsa-miR-4309, hsa-miR-431-5p, hsa-miR-4316, hsa-miR-4322, hsa-miR-4418, hsa-miR-4430, hsa-miR-4437,
hsa-miR-4438, hsa-miR-4463, hsa-miR-4466, hsa-miR-4468, hsa-miR-4476, hsa-miR-4477a, hsa-miR-448, hsa-miR-4485-5p, hsa-miR-4495, hsa-miR-4505, hsa-miR-4511, hsa-miR-4514, hsa-miR-4517, hsa-miR-4529-3p, hsa-miR-4529-5p, hsa-miR-455-5p, hsa-miR-4645-5p, hsa-miR-4668-5p, hsa-miR-4670-3p, hsa-miR-4673, hsa-miR-4674, hsa-miR-4689, hsa-miR-4691-5p, hsa-miR-4692, hsa-miR-4694-3p,
hsa-miR-4695-3p, hsa-miR-4701-3p, hsa-miR-4716-5p, hsa-miR-4722-5p, hsa-miR-4727-5p, hsa-miR-4752, hsa-miR-4769-3p, hsa-miR-4772-3p, hsa-miR-4781-3p, hsa-miR-4784, hsa-miR-4791, hsa-miR-4796-3p, hsa-miR-4797-3p, hsa-miR-4802-3p, hsa-miR-483-5p, hsa-miR-484, hsa-miR-485-5p, hsa-miR-498-5p, hsa-miR-5001-3p, hsa-miR-5004-3p, hsa-miR-5009-5p, hsa-miR-506-3p, hsa-miR-5089-3p, hsa-miR-509-3-5p, hsa-miR-509-3p,
hsa-miR-509-5p, hsa-miR-512-3p, hsa-miR-5193, hsa-miR-5197-3p, hsa-miR-519d-3p, hsa-miR-520a-3p, hsa-miR-520b-3p, hsa-miR-520c-3p, hsa-miR-520d-3p, hsa-miR-520e-3p, hsa-miR-520g-3p, hsa-miR-520h, hsa-miR-522-3p, hsa-miR-526b-3p, hsa-miR-544a, hsa-miR-548a-5p, hsa-miR-548ab, hsa-miR-548ad-5p, hsa-miR-548ae-5p, hsa-miR-548ah-5p, hsa-miR-548ak, hsa-miR-548am-5p, hsa-miR-548ap-5p, hsa-miR-548aq-5p, hsa-miR-548ar-5p,
hsa-miR-548as-5p, hsa-miR-548au-5p, hsa-miR-548av-5p, hsa-miR-548ay-5p, hsa-miR-548az-5p, hsa-miR-548b-5p, hsa-miR-548bb-5p, hsa-miR-548c-5p, hsa-miR-548d-5p, hsa-miR-548h-5p, hsa-miR-548i, hsa-miR-548j-5p, hsa-miR-548k, hsa-miR-548l, hsa-miR-548o-5p, hsa-miR-548q, hsa-miR-548t-5p, hsa-miR-548w, hsa-miR-548y, hsa-miR-556-5p, hsa-miR-5571-3p, hsa-miR-5582-5p, hsa-miR-559, hsa-miR-569, hsa-miR-5691,
hsa-miR-5692b, hsa-miR-5692c, hsa-miR-5702, hsa-miR-5787, hsa-miR-584-3p, hsa-miR-605-3p, hsa-miR-6077, hsa-miR-6128, hsa-miR-613, hsa-miR-6131, hsa-miR-6165, hsa-miR-627-3p, hsa-miR-633, hsa-miR-644a, hsa-miR-6499-3p, hsa-miR-6504-5p, hsa-miR-6514-5p, hsa-miR-6516-3p, hsa-miR-660-3p, hsa-miR-661, hsa-miR-670-3p, hsa-miR-6717-5p, hsa-miR-6733-5p, hsa-miR-6735-3p, hsa-miR-6736-3p,
hsa-miR-6736-5p, hsa-miR-6738-3p, hsa-miR-6739-5p, hsa-miR-6742-3p, hsa-miR-6748-5p, hsa-miR-6749-3p, hsa-miR-675-3p, hsa-miR-675-5p, hsa-miR-6753-5p, hsa-miR-6759-5p, hsa-miR-6778-3p, hsa-miR-6783-3p, hsa-miR-6787-3p, hsa-miR-6791-3p, hsa-miR-6792-3p, hsa-miR-6793-5p, hsa-miR-6796-5p, hsa-miR-6805-3p, hsa-miR-6807-5p, hsa-miR-6817-5p, hsa-miR-6829-3p, hsa-miR-6832-5p, hsa-miR-6833-5p, hsa-miR-6836-3p, hsa-miR-6842-3p,
hsa-miR-6843-3p, hsa-miR-6848-3p, hsa-miR-6849-3p, hsa-miR-6852-5p, hsa-miR-6854-5p, hsa-miR-6858-3p, hsa-miR-6858-5p, hsa-miR-6871-3p, hsa-miR-6872-3p, hsa-miR-6876-5p, hsa-miR-6878-3p, hsa-miR-6884-5p, hsa-miR-6890-3p, hsa-miR-7-5p, hsa-miR-7151-3p, hsa-miR-7156-3p, hsa-miR-764, hsa-miR-766-5p, hsa-miR-7845-5p, hsa-miR-8053, hsa-miR-8054, hsa-miR-8058, hsa-miR-8064, hsa-miR-8066, hsa-miR-8485,
hsa-miR-873-5p, hsa-miR-924, hsa-miR-93-5p, hsa-miR-935, hsa-miR-939-3p

microRNA set: lipid storage (GO:0019915)
